# ZNF281

Organism: Homo sapiens
Source: Harmonizome dataset ChEA Transcription Factor Targets
Set type: transcription factor
Association: target gene-transcription factor associations from low-throughput or high-throughput transcription factor functional studies
Measurement: association by data aggregation

zinc finger protein 281.  (NCBI Entrez Gene Database, 23528)

Genes (2086):
AAMDC, AAMP, ABCE1, ABCF2, ABCG2, ABHD14A, ABHD8, ABI2, ABI3, ABR, ABTB2, ABTB3, ACAA2, ACADS, ACADVL, ACAP1, ACIN1, ACLY, ACOT13, ACP6, ACSL5, ACTB, ACTR1B, ADAM15, ADAM19,
ADAM1B, ADAMTS1, ADAMTS10, ADCY8, ADGRB2, ADGRG1, ADH5, ADH7, ADI1, ADIPOR2, ADISSP, AEBP2, AFF3, AFF4, AFG1L, AFMID, AGO1, AGPAT1, AGPAT4, AHCYL2, AHDC1, AHSA1, AIMP1, AIRE, AJUBA,
AK1, AKAP19, AKAP8, AKT1S1, ALAD, ALG2, ALKBH2, ALKBH5, ALMS1, ALPL, AMH, AMMECR1L, AMOTL2, ANAPC5, ANK2, ANKRD6, ANP32A, ANXA6, ANXA9, AP1G1, AP1S1, AP4B1, AP4S1, APBB1, APBB3,
APEX2, APOA1, APOBR, APOC1, APOE, APOM, AQP11, AQP3, ARC, ARF3, ARF4, ARHGAP27, ARHGAP33, ARHGAP35, ARHGAP39, ARHGDIA, ARHGDIG, ARHGEF10L, ARHGEF15, ARHGEF19, ARHGEF2, ARHGEF25, ARHGEF4, ARHGEF40, ARID3A,
ARID4B, ARID5B, ARL4C, ARMCX2, ARNT, ARPC2, ARV1, ARX, ASB7, ASCL2, ASGR1, ASIC4, ASTN1, ASXL1, ATAD2, ATF6B, ATG10, ATG14, ATG2A, ATP10D, ATP1A3, ATP2A1, ATP5MC3, ATP5PF, ATP7B,
ATXN1, ATXN10, ATXN2, ATXN7L2, AVPI1, B3GALT4, B3GNT1, B4GALT1, B4GALT3, B4GALT5, BAG6, BAK1, BAZ1B, BCAM, BCAP31, BCAR1, BCAT2, BCCIP, BCL11B, BCL2L11, BCL3, BCL6B, BCL7A, BCL9L, BCLAF1,
BDH2, BDNF, BEST1, BEX3, BHLHE40, BHMT2, BIN1, BIRC3, BIVM, BLTP2, BLVRA, BMERB1, BMF, BMP4, BMP7, BNC1, BNIP1, BNIP3, BNIPL, BRD2, BRIP1, BRMS1, BTBD17, BTRC, BUB1B,
C11orf65, C11orf86, C12orf57, C14orf119, C1orf210, C1QL3, C1QL4, C1QTNF5, C20orf96, C22orf15, C2orf76, C3orf62, C5orf47, C8orf58, C8orf76, C8orf82, C9orf43, C9orf50, CA14, CA3, CABP7, CACHD1, CACNA1E, CACNA1G, CACNA1H,
CACNA2D2, CACNB1, CACNB3, CACNG4, CADM1, CADM3, CADM4, CALM2, CALM3, CALR, CAMK1D, CAMK2B, CAMK2D, CAMK2N1, CAMKV, CAMTA2, CAND2, CAPG, CAPN1, CAPN5, CAPNS1, CAPRIN1, CAPZB, CARD10, CASK,
CASKIN2, CASP8AP2, CASQ2, CASS4, CASTOR3P, CAVIN3, CBARP, CBS, CBX1, CBX3, CBX4, CBX6, CBX7, CBX8, CCDC102A, CCDC106, CCDC124, CCDC126, CCDC174, CCDC71, CCDC83, CCDC97, CCDC9B, CCHCR1, CCN4,
CCND1, CCND2, CCND3, CCNE1, CCNE2, CCNL2, CCR6, CD151, CD37, CD38, CD52, CD63, CD99L2, CDC42EP4, CDC42EP5, CDC42SE1, CDCA2, CDH1, CDH23, CDH3, CDH7, CDIPT, CDK16, CDK19, CDK2,
CDK4, CDK5R2, CDK5RAP1, CDK6, CDK9, CDKL3, CDKN1A, CDKN1C, CDKN2A, CDKN2AIP, CDKN2D, CDR2, CDX1, CDX2, CDYL2, CELF3, CELSR1, CEMIP2, CEP120, CEP41, CEP85, CEP95, CERK, CFAP100, CFL1,
CGAS, CGGBP1, CHCHD10, CHCHD7, CHD4, CHD9, CHFR, CHN1, CHRD, CHRND, CHST15, CHST2, CHTF8, CIBAR2, CIMAP2, CIRBP, CITED2, CKS1B, CLCN6, CLDN3, CLDN4, CLDN6, CLEC11A, CLIC5, CLN3,
CLSTN3, CLTC, CMKLR2, CMTM3, CMTM8, CNIH2, CNMD, CNOT4, CNP, COA7, COL18A1, COL1A1, COL25A1, COL2A1, COL5A1, COL5A3, COL6A2, COPG1, COPS2, COPS3, COTL1, COX11, COX20, COX6B2, CPLX2,
CPNE5, CPNE9, CPSF4L, CPT1C, CPXM1, CPZ, CRABP2, CREB3, CREB3L4, CRIP1, CRIP2, CRIPTO, CRKL, CRLF1, CRLF3, CRMP1, CRTC1, CRYBA2, CRYBB3, CSDE1, CSK, CSNK1A1, CSRNP1, CSRP1, CST3,
CTDSP1, CTF1, CTIF, CTNNB1, CTPS2, CTR9, CTSB, CTSD, CTSG, CTSL, CTXN1, CUL1, CUTA, CXADR, CXXC4, CYB5B, CYB5R1, CYBA, CYLD, CYP4X1, CYSRT1, CYYR1, DAB1, DACH1, DAG1,
DAP3, DAXX, DBI, DBP, DBX1, DCAF1, DCAF10, DCAF5, DCAF8, DCDC2, DCSTAMP, DCTN5, DCUN1D4, DDAH2, DDIT3, DDIT4, DDX31, DDX39B, DDX5, DDX50, DDX6, DEDD, DEF6, DEF8, DENND1B,
DENND4A, DENND6B, DES, DGKZ, DHX9, DIDO1, DKK2, DLAT, DLGAP3, DLGAP4, DLK1, DLL1, DLL3, DLL4, DMPK, DMRT1, DMRTC2, DMTN, DNAAF3, DNAJA1, DNAJB12, DNAJB5, DNMT3A, DNMT3B, DNMT3L,
DOK1, DOP1B, DPF1, DPP10, DPYD, DPYSL2, DPYSL5, DRAXIN, DRC8, DSE, DST, DTL, DTX1, DTX3L, DUSP1, DUSP16, DUSP26, DUSP4, DUSP6, DUSP8, DUT, DYNC1LI2, DYNLL2, DYNLT3, DYRK2,
DYRK3, DZIP1L, E2F3, E2F4, EBF3, ECE1, ECEL1, ECT2, EEF1A1, EEF1A2, EFHD2, EFNA1, EFNA4, EGFL7, EGR1, EGR2, EGR3, EHMT2, EIF1, EIF4A1, EIF4A2, EIF4E2, EIF4EBP1, EIF5, EIF5A,
ELAVL2, ELAVL3, ELF1, ELFN1, ELMO3, ELOC, ELOVL6, EMB, EMILIN1, EMX1, EN1, EN2, ENAH, ENKD1, ENO1, ENO2, ENTREP3, EP300, EPB42, EPHA10, EPHA2, EPHA6, EPHB4, EPN3, EPO,
EPOP, ERAS, ERBB3, ERC1, ERCC1, ERGIC1, ESPN, ESRP1, ESRP2, ESRRA, ESS2, ETV1, ETV2, ETV5, ETV6, EVX1, EWSR1, EXOSC10, EZH2, F11R, F5, FA2H, FABP3, FABP5, FADS2,
FAF2, FAH, FAIM2, FAM117A, FAM120C, FAM131A, FAM131B, FAM13B, FAM13C, FAM168A, FAM53B, FAM53C, FASN, FBLIM1, FBLN1, FBXL14, FBXL19, FBXL5, FBXL9P, FBXO15, FBXO16, FBXO27, FBXO44, FBXO6, FBXW11,
FCGRT, FCHSD2, FERMT2, FEV, FGD1, FGD2, FGF10, FGF11, FGF4, FGFR2, FGR, FHOD1, FIGN, FIGNL1, FJX1, FKBP10, FKBP11, FKBP2, FKBP4, FKBP5, FLII, FLJ22184, FLOT1, FMN1, FNDC11,
FOLR1, FOXB1, FOXD1, FOXD3, FOXF1, FOXF2, FOXH1, FOXJ1, FOXL2, FOXN4, FOXO4, FOXO6, FOXP4, FRAS1, FSCN1, FST, FTL, FUNDC1, FUS, FUT7, FUT8, FUT9, FXR2, FXYD6, FXYD7,
FYTTD1, FZD10, FZD2, FZD3, FZD5, FZD7, FZD8, G0S2, G2E3, G3BP2, GAB1, GABARAPL2, GABBR1, GABPA, GABRA3, GABRB2, GAD1, GADD45G, GALNS, GAP43, GAPDH, GARS1, GAS1, GAS2, GATA2,
GATA3, GBX2, GCLM, GCNT2, GDAP1L1, GDF3, GDF5, GDPD5, GEMIN4, GEMIN7, GFOD1, GFRA1, GGNBP1, GGNBP2, GHR, GID8, GIT1, GJA1, GJA9, GJB3, GJB5, GLI1, GLIPR2, GLRX, GLTP,
GLUL, GMFG, GMIP, GNAS, GNB1, GNG13, GNMT, GORASP1, GOT2, GPA33, GPAT3, GPC1, GPC2, GPD1, GPD1L, GPD2, GPR162, GPR173, GPR19, GPR21, GPR35, GPRC5C, GPX1, GPX7, GRB7,
GRHL2, GRHL3, GRIA3, GRIK5, GRIN2A, GRINA, GRIP1, GRIPAP1, GRM4, GRSF1, GSDMD, GSE1, GSK3B, GSTP1, GTF2I, GTF3C1, GTPBP6, GUCA2A, GUSB, GYPC, H1-0, H1-8, H2AZ1, H2BC15, H4C12,
H4C9, HAND2, HAPLN2, HAS2, HAS3, HBP1, HCFC1R1, HCK, HCRTR1, HDAC1, HDAC11, HDAC2, HDAC5, HDAC8, HDGF, HDLBP, HELLS, HELZ, HEMGN, HERPUD1, HES1, HES5, HES7, HIC1, HIC2,
HIVEP2, HK2, HLF, HM13, HMBOX1, HMG20A, HMGA1, HMGA2, HMGN2, HMGN5, HMX3, HNF1A, HNRNPA2B1, HNRNPD, HNRNPDL, HNRNPH1, HNRNPK, HNRNPL, HNRNPLL, HNRNPR, HOMEZ, HOPX, HOXA1, HOXB1, HOXB13,
HOXB3, HOXB4, HOXB6, HOXC12, HOXC9, HPCA, HPS1, HPS5, HR, HRH3, HRK, HROB, HSD11B2, HSD17B11, HSD17B14, HSP90AA1, HSP90AB1, HSPA12A, HSPA12B, HSPA4, HSPA8, HSPA9, HSPB1, HSPB2, HTR1A,
HTR1B, HTR5A, HTR6, HUNK, HUWE1, HVCN1, HYAL1, HYAL2, ICAM1, ICOS, ID2, ID3, IDH1, IDH3B, IER2, IER5L, IFFO2, IFITM2, IGDCC4, IGF2BP1, IGF2BP3, IGFBP2, IGFBP5, IGSF21, IGSF3,
IGSF8, IGSF9, IKBKE, IL17B, IL2RG, ILF3, INAVA, ING1, ING2, INHBB, INO80, INO80C, INPP5F, INPPL1, INSM1, INSR, INTS6, INTS7, IRF1, IRF2BPL, IRGQ, IRX2, IRX3, IRX5, ISL1,
ITGA3, ITGA5, ITGAL, ITGAV, ITIH4, ITIH5, ITM2C, ITPK1, ITPKA, ITPKC, JADE2, JAM2, JARID2, JPH3, JPH4, JUN, JUNB, JUND, JUP, KANK1, KAT2A, KAT2B, KAT6B, KATNB1, KCNB1,
KCNC2, KCNC3, KCND1, KCNH2, KCNIP2, KCNJ3, KCNK13, KCNK9, KCNMB4, KCNQ2, KCP, KCTD13, KDM2B, KDM3A, KDM4A, KDM5B, KDM6A, KDM6B, KHDRBS1, KHNYN, KIAA0319L, KIF1A, KIFC3, KLC2, KLF16,
KLF2, KLF9, KLHDC3, KLHDC8B, KLHL25, KLHL32, KLHL4, KLHL7, KLHL9, KLK11, KLK13, KPNA3, KPNB1, KRAS, KRT18, KRT19, KRTCAP2, KRTCAP3, KSR2, LAMB1, LAMC1, LAMC2, LAMTOR1, LAP3, LARGE1,
LARP7, LASP1, LATS2, LBR, LBX1, LDB1, LDHA, LDHB, LDLRAD4, LDOC1, LEF1, LEFTY2, LETM2, LGALS12, LGALS7, LHX1, LHX5, LHX9, LIF, LIG3, LIMD2, LIMK1, LIN28A, LIN28B, LIN37,
LMBRD2, LMNTD2, LMTK3, LOC101928991, LONP2, LPP, LRATD2, LRCH4, LRFN1, LRIG3, LRP1, LRP5, LRRC2, LRRC23, LRRC42, LRRC46, LRRC4B, LRRC8C, LRRN2, LRRN4, LRTM2, LRWD1, LSM11, LSM12, LTAP1,
LUC7L2, LZTS2, LZTS3, MAFA, MAGEB3, MAGED1, MAGED2, MAGI1, MAGI3, MAN1A2, MANEAL, MAP1B, MAP2K7, MAP3K1, MAP3K12, MAP4K4, MAP6, MAP7D1, MAPK11, MAPK1IP1L, MAPK4, MAPK7, MAPK8IP2, MAPKAPK2, MAPRE3,
MARCKSL1, MARK4, MASP2, MAST1, MAT2A, MATR3, MBD2, MBD6, MC5R, MCAM, MCF2L, MCTP2, MCTS1, MDFIC, MDK, MDM4, MECR, MED1, MED21, MED26, MEF2D, MEG3, MEIS1, MEPCE, MESP1,
MEST, MFGE8, MFN2, MGAT1, MIB2, MICAL1, MICOS13, MID1IP1, MIDN, MIEF2, MIER1, MIF4GD, MIP, MKNK2, MKRN1, MKX, MLEC, MLLT1, MLLT10, MLLT11, MLLT6, MLXIPL, MMD2, MME, MMP11,
MMP14, MMP15, MMP17, MMP23B, MMP25, MMP9, MNAT1, MNX1, MOG, MOGAT2, MORF4L1, MOS, MOV10, MPC2, MPI, MPP2, MPZL1, MRC2, MRPL10, MRPL23, MRPL34, MSANTD3, MSC, MSH5, MSH6,
MSI1, MSI2, MSN, MSRA, MSRB2, MSX1, MSX2, MT3, MTA3, MTCH1, MTMR4, MTNR1A, MTO1, MTX1, MUS81, MXI1, MXRA8, MYBL2, MYBPC2, MYBPH, MYC, MYCN, MYH10, MYH7, MYL11,
MYL2, MYL6B, MYL7, MYLIP, MYO10, MYO18A, MYO3B, MYO7A, MYPOP, NAA25, NAA80, NAB2, NABP2, NAGS, NANOG, NANOS3, NANS, NAPA, NAT14, NCAPH, NCBP3, NCF1, NCK2, NCKAP5, NCKAP5L,
NCOR2, NCS1, NDOR1, NDRG2, NDRG4, NDUFAB1, NDUFAF5, NDUFB4, NDUFV3, NECTIN2, NECTIN4, NEDD4, NEFL, NEFM, NEO1, NEURL1, NEUROD2, NEUROG2, NEUROG3, NF1, NFAM1, NFATC1, NFATC4, NFIA, NFIB,
NFIC, NFKBIL1, NFYC, NHERF1, NHSL1, NIPAL3, NIPSNAP1, NKAIN4, NKG7, NKX2-2, NKX2-3, NKX2-8, NLGN2, NLGN3, NME8, NMNAT2, NMU, NOCT, NOG, NOL4, NOSTRIN, NOTCH2, NOTCH3, NOTCH4, NOVA2,
NPC1, NPDC1, NPTX1, NR1H3, NR2F1, NR2F2, NR3C1, NR4A1, NR4A2, NRARP, NRBF2, NRDC, NRP1, NRROS, NRSN2, NRTN, NRXN2, NSUN4, NTF3, NTF4, NTN1, NTN3, NUFIP2, NUMBL, NUP153,
NUP50, NUP62, NXNL1, NXPH3, NXPH4, OAS1, OAZ2, OGA, OGFR, OLFML3, OLIG2, ONECUT3, OPA3, OPHN1, ORAI3, ORC3, ORC4, ORMDL3, OSTM1, OTUB1, OTX1, OTX2, OVOL2, P3H3, P3H4,
PABPC4, PACSIN1, PACSIN3, PADI1, PADI3, PADI4, PAFAH1B1, PAFAH1B3, PAGR1, PAICS, PAIP2, PAK5, PALM, PANK4, PARD6B, PARK7, PARP9, PARVG, PATZ1, PAX2, PAX5, PAX6, PBX1, PBX2, PBXIP1,
PCBP2, PCBP4, PCDH1, PCDH10, PCDH7, PCDH8, PCDHGC4, PCDHGC5, PCGF2, PCIF1, PCM1, PCMTD2, PCOLCE, PCSK2, PDCD1, PDE4C, PDE9A, PDGFA, PDGFC, PDGFRA, PDIA3, PDLIM3, PDLIM4, PDPN, PEAK1,
PEDS1, PEG10, PFDN1, PFKM, PFN1, PGAP4, PGAP6, PGGHG, PGRMC1, PHACTR1, PHC1, PHF12, PHF13, PHF21A, PHF23, PHKG2, PHLDA2, PHLDA3, PHYH, PIANP, PIAS1, PIAS3, PIGP, PIGT, PIH1D1,
PIK3R1, PIK3R3, PIM1, PIP4P2, PITPNC1, PKDCC, PKM, PKN3, PKP3, PLA2G10, PLA2G12A, PLAAT5, PLAUR, PLCB2, PLCB3, PLCXD1, PLEC, PLEKHA2, PLEKHA4, PLEKHB1, PLEKHG2, PLEKHG5, PLK3, PLLP, PLP2,
PLTP, PLXDC2, PMF1, PMVK, PNCK, PNMA3, PNPLA6, PODN, PODNL1, PODXL, POGLUT2, POGZ, POLD3, POLR1G, POLR2A, POLR3E, POU2F1, POU5F1, PPCS, PPDPF, PPFIA3, PPFIBP1, PPM1A, PPM1J, PPP1CC,
PPP1R14A, PPP1R14B, PPP1R15A, PPP1R15B, PPP1R16A, PPP1R1B, PPP1R3B, PPP1R9B, PPP2R5B, PPP3CA, PPP3CC, PPP5C, PRICKLE3, PRIMPOL, PRKACA, PRKAG2, PRKAR1A, PRKCE, PRKG1, PRKRIP1, PRMT1, PRMT8, PRPF40A, PRPF40B, PRPS2,
PRR3, PRRC2B, PRRG2, PSD4, PSENEN, PSMB3, PSMB8, PSMC1, PSMG1, PSORS1C2, PTBP1, PTCH1, PTCRA, PTER, PTGER4, PTGIS, PTGS2, PTH2, PTH2R, PTK7, PTMA, PTPN12, PTPN7, PTPRF, PTPRS,
PTPRU, PTPRVP, PTRH2, PURG, PWWP2B, PYCR1, PYGB, QPRT, QSOX1, R3HDM1, RAB10, RAB13, RAB17, RAB1A, RAB1B, RAB20, RAB28, RAB30, RAB35, RAB3IP, RAB43, RAB4B, RAB5B, RAB6B, RABGAP1,
RAD23B, RAD9A, RAI1, RALGDS, RALGPS2, RAMAC, RAP1GDS1, RAP2C, RARA, RARG, RASGRP2, RASGRP4, RASSF5, RASSF7, RBBP4, RBBP7, RBM14, RBM38, RBM39, RBMX, RBP1, RBPJ, RBPJL, RBPMS, RBX1,
RC3H1, RCAN1, RCHY1, RCOR1, RCOR2, RDH5, REEP2, REL, RELL2, RELN, REM2, RENBP, RERG, REXO2, RFC1, RFFL, RFWD3, RFX4, RFX7, RGMA, RHBDD3, RHBDF1, RHBDL3, RHOB, RHOBTB3,
RHOC, RHOF, RHOG, RHPN2, RIC8B, RIF1, RIGI, RIIAD1, RIMOC1, RIMS2, RIN1, RINL, RLIM, RMI1, RNASEL, RND1, RND2, RNF112, RNF125, RNF138, RNF2, RNF214, RNF32, RNF38, RNF41,
RNF5, RNF6, RNH1, RO60, ROR1, RORC, RPIA, RPL18A, RPL23A, RPRD1B, RPRM, RPS10, RPS6KA1, RPTOR, RREB1, RRP1B, RSBN1, RSL1D1, RSPO4, RTKN, RTL6, RTN1, RTN2, RTN3, RTN4RL2,
RUMY1, RUNDC3A, RUNX1, RUSC1, RWDD3, RYBP, RYR1, S100PBP, S1PR2, SACK1E, SALL1, SALL4, SAMTOR, SASH1, SATB2, SBK1, SBSN, SCAMP5, SCD5, SCFD2, SCN2B, SCRT1, SCUBE3, SDC1, SDC4,
SEC14L1, SELENOH, SELENOM, SELENOV, SEMA3F, SEMA4A, SEMA6A, SENP1, SENP3, SENP7, SENP8, SEPTIN3, SEPTIN4, SERBP1, SERPINE1, SERPINH1, SERTAD3, SERTM1, SESN2, SET, SETD1B, SETD3, SETD5, SETD7, SETDB1,
SEZ6L2, SF1, SFN, SFRP1, SFXN1, SGCB, SGTB, SH3BGRL3, SH3BP1, SH3BP4, SH3PXD2A, SHC1, SHC4, SHCBP1L, SHF, SHFL, SHKBP1, SHMT2, SHOC2, SHROOM4, SIM1, SIN3A, SIX2, SIX4, SIX5,
SKAP2, SKIDA1, SKIL, SKP2, SLC10A7, SLC12A5, SLC12A9, SLC16A11, SLC16A6, SLC17A7, SLC18A3, SLC20A1, SLC25A10, SLC25A12, SLC25A22, SLC25A23, SLC25A3, SLC25A36, SLC25A39, SLC25A4, SLC26A1, SLC27A1, SLC28A1, SLC29A1, SLC29A4,
SLC2A10, SLC2A3, SLC2A4, SLC2A9, SLC31A2, SLC35D3, SLC35E4, SLC35G6, SLC37A2, SLC38A4, SLC39A1, SLC39A11, SLC39A4, SLC3A2, SLC41A1, SLC44A1, SLC45A3, SLC46A3, SLC4A2, SLC4A3, SLC52A3, SLC5A11, SLC5A5, SLC6A13, SLC6A6,
SLC6A7, SLC6A8, SLC6A9, SLC7A9, SLC9A6, SLCO4C1, SLFN5, SLITRK5, SMAD4, SMAD7, SMARCA1, SMARCC2, SMARCD1, SMC1B, SMG8, SMIM7, SMNDC1, SMOC1, SMPDL3B, SMURF1, SNAI1, SNAP29, SNAP47, SNCA, SNRNP70,
SNRPA, SNRPD3, SNRPN, SNTB2, SNURF, SNX12, SNX30, SOAT2, SOCS2, SOCS3, SOCS4, SOCS5, SON, SOWAHB, SOX11, SOX12, SOX2, SOX21, SOX4, SP1, SP4, SP7, SP8, SPACA9, SPAG7,
SPARC, SPDEF, SPEG, SPESP1, SPINDOC, SPMIP8, SPRED2, SPRED3, SPRN, SPRY2, SPSB2, SPTSSB, SRC, SREBF2, SRF, SRRM1, SRRM2, SRRM4, SRRT, SRSF1, SRSF10, SRSF2, SSBP3, SSBP4, SSPOP,
SSRP1, ST13, ST3GAL2, ST8SIA3, STAC2, STAMBPL1, STARD10, STARD6, STAT1, STAT3, STAT6, STC2, STK35, STMN1, STMN2, STMN3, STRM, STRN, STX11, STX1A, STX4, STX5, STXBP2, STYXL2, SULF2,
SUMO3, SUSD3, SUSD4, SUSD6, SUZ12, SVIL, SVOPL, SYN1, SYNC, SYNGR3, SYNJ2, SYPL2, SYT14, SYT3, SYT8, TAC4, TADA3, TAF10, TAF12, TAF15, TAF9B, TAFA3, TAGLN2, TAMALIN, TAP2,
TARBP2, TAS1R1, TBC1D1, TBC1D13, TBCC, TBCK, TBKBP1, TBL1X, TBL1XR1, TBX3, TBX6, TCEA3, TCEAL5, TCEAL8, TCEAL9, TCF19, TCF25, TCF3, TCF4, TCF7L2, TCL1A, TEAD2, TEKTIP1, TESC, TFAP2A,
TFAP2C, TFAP4, TFE3, TFG, TFRC, TGFB1, TGFBR1, TGFBR3, TGIF1, TGIF2, THBS3, THEMIS, THNSL2, THOC6, THRA, THRAP3, THY1, TIAL1, TIAM1, TIMD4, TIMM10B, TIMM22, TIMM44, TIMP3, TLE1,
TLE3, TLE5, TLK1, TLN1, TLX1, TLX2, TMEFF1, TMEM121B, TMEM125, TMEM127, TMEM131L, TMEM135, TMEM143, TMEM147, TMEM160, TMEM165, TMEM203, TMEM222, TMEM229A, TMEM253, TMEM26, TMEM263, TMEM35A, TMEM37, TMEM38B,
TMEM39B, TMEM40, TMEM42, TMEM50A, TMEM54, TMEM59L, TMEM63B, TMEM88, TMEM9, TMIE, TMTC3, TNFAIP6, TNFRSF10B, TNFRSF12A, TNFRSF4, TNFSF12, TNNC1, TNPO2, TNRC18, TOB1, TOB2, TOP2B, TOPORS, TP53BP1, TPBG,
TPM2, TPM3, TPP1, TPRN, TRADD, TRAF4, TRAPPC13, TRAPPC3, TREX1, TRIB3, TRIM23, TRIM25, TRIM27, TRIM28, TRIM3, TRIM32, TRIM33, TRIM35, TRIM46, TRIM52, TRIM56, TRIM63, TRIM8, TRIP10, TRPS1,
TSC1, TSC22D1, TSC22D4, TSKU, TSPAN11, TSPAN31, TSPAN4, TSSC4, TST, TTBK1, TTK, TTLL4, TUB, TUBA1C, TUBA3C, TUBA4B, TUBB, TUBB2B, TUBB3, TUBB4A, TXLNG, TXNIP, U2AF2, UBA2, UBA3,
UBAP1, UBAP2, UBAP2L, UBB, UBC, UBE2B, UBE2C, UBE2D2, UBE2D3, UBE2G1, UBE2H, UBE2I, UBE2J2, UBE2L3, UBE2R2, UBE4B, UBL4A, UBLCP1, UBQLN1, UCHL1, UCHL5, UCK2, UCP2, UGP2, UHRF1,
ULK1, UNC119, UNC13A, UNC93B1, UNCX, UNG, UPP1, UQCC2, USP11, USP22, USP44, USP46, USP49, USP9X, USPL1, UTP11, UTP18, VAMP2, VAMP8, VANGL1, VASP, VAT1, VCF1, VDAC1, VEGFA,
VGF, VIM, VIPAS39, VMP1, VPREB1, VPS26B, VRTN, VSIR, VSNL1, WASF1, WDR13, WDR26, WDR45, WDR6, WDR75, WDR77, WFDC2, WFIKKN2, WFS1, WIPF2, WLS, WNK4, WNT10A, WNT2B, WNT3,
WNT5A, WNT9A, WSB1, WSB2, WWC2, WWOX, WWTR1, XKR5, XKR7, XPNPEP3, XPO1, YAP1, YARS1, YBX2, YIPF5, YPEL3, YPEL4, YPEL5, YRDC, YTHDF3, YWHAE, YWHAG, YWHAH, YWHAZ, ZBED3,
ZBTB26, ZBTB37, ZBTB7A, ZBTB7B, ZC3H11A, ZC3HAV1, ZCCHC3, ZCWPW1, ZDHHC15, ZEB2, ZFAT, ZFHX2, ZFHX3, ZFP1, ZFP3, ZFP36, ZFP36L1, ZFP36L2, ZFPM2, ZFTA, ZFTRAF1, ZFYVE1, ZIC2, ZIC3, ZIC5,
ZKSCAN5, ZMYM2, ZMYM3, ZMYND19, ZMYND8, ZNF205, ZNF219, ZNF24, ZNF275, ZNF281, ZNF358, ZNF367, ZNF385A, ZNF394, ZNF444, ZNF446, ZNF467, ZNF48, ZNF503, ZNF513, ZNF579, ZNF585A, ZNF608, ZNF616, ZNF628,
ZNF629, ZNF687, ZNF692, ZNF704, ZNF710, ZNF768, ZNF771, ZSCAN10, ZSCAN2, ZSWIM9, ZYG11B

Link: http://www.ncbi.nlm.nih.gov/gene/23528
